refractive error
Homo sapiens, Alliance of Genome Resources disease annotations

Deviations from the average or standard indices of refraction of the eye through its dioptric or refractive apparatus.

Identifier: DOID:9835
Synonyms: ametropia; ametropias; refractive disorder; refractive disorders; refractive errors
Parent terms: is a eye disease
Child terms with annotated genes: myopia (45); hyperopia (9)
Evidence codes: IEA electronic annotation

Associated genes (2):
- FBN1 (fibrillin 1): implicated via orthology, IEA based on fbn1 (Dre)
- PRSS56 (serine protease 56): implicated via orthology, IEA based on prss56 (Dre)

Further genes annotated to more specific terms (53):
GPR179, GNAT1, ZNF644, GZF1, MFRP, VPS13B, MYRF, CACNA1F, ARR3, SCO2, PAX6, GRK1, SLC24A1, NOG, COL2A1, RASGRF1, VPS13A, TRPM1, TRPV3, RHO, ADORA2A, MAFB, VPS13C, PRIMPOL, P4HA2,
CABP4, LRPAP1, IGF1, PARL, SAG, LRIT3, LRP2, LOXL3, FOXL2, LUM, GRM6, CHN1, PDE6B, CPSF1, MMP2, LAMA2, NYX, HGF, VDR, SLC39A5, COL1A1, BMP4, SLITRK6, COLEC11, GUCY2D,
HLA-DQB1, GNB3, SALL4
